# superoxide anion generation

Organism: Drosophila melanogaster
Source: Gene Ontology annotations
Aspect: biological process
Evidence codes: IBA biological aspect of ancestor

The enzymatic generation of superoxide, the superoxide anion O2- (superoxide free radical), or any compound containing this species, by a cell in response to environmental stress, thereby mediating the activation of various stress-inducible signaling pathways.

Genes annotated directly (2):
- Duox (Dual oxidase): involved in, IBA
- Nox (NADPH oxidase): involved in, IBA

Identifier: GO:0042554
Synonyms: superoxide release
Parent terms: is a superoxide metabolic process
